# Vasculitis

Organism: Homo sapiens
Source: Enrichr library GeDiPNet 2023
Set type: genes associated with a disease
Resource: http://gedipnet.bicnirrh.res.in/

Genes (62):
- ADA2 (adenosine deaminase 2)
- ARPC1B (actin related protein 2/3 complex subunit 1B)
- C4A (complement C4A (Chido/Rodgers blood group))
- CASP10 (caspase 10)
- CBL (Cbl proto-oncogene)
- CCR1 (C-C motif chemokine receptor 1)
- CD19 (CD19 molecule)
- CD244 (CD244 molecule)
- CD81 (CD81 molecule)
- CFI (complement factor I)
- CIITA (class II major histocompatibility complex transactivator)
- CR2 (complement C3d receptor 2)
- CTLA4 (cytotoxic T-lymphocyte associated protein 4)
- ERAP1 (endoplasmic reticulum aminopeptidase 1)
- FAS (Fas cell surface death receptor)
- FASLG (Fas ligand)
- HLA-B (major histocompatibility complex, class I, B)
- HLA-DPA1 (major histocompatibility complex, class II, DP alpha 1)
- HLA-DPB1 (major histocompatibility complex, class II, DP beta 1)
- ICOS (inducible T cell costimulator)
- IFIH1 (interferon induced with helicase C domain 1)
- IL10 (interleukin 10)
- IL12A (interleukin 12A)
- IL12A-AS1 (IL12A antisense RNA 1)
- IL12B (interleukin 12B)
- IL23R (interleukin 23 receptor)
- KLRC4 (killer cell lectin like receptor C4)
- LMX1B (LIM homeobox transcription factor 1 beta)
- MEFV (MEFV innate immunity regulator, pyrin)
- MLX (MAX dimerization protein MLX)
- MOCOS (molybdenum cofactor sulfurase)
- MS4A1 (membrane spanning 4-domains A1)
- MVK (mevalonate kinase)
- MYD88 (MYD88 innate immune signal transduction adaptor)
- NFKB1 (nuclear factor kappa B subunit 1)
- NFKB2 (nuclear factor kappa B subunit 2)
- NFKBIL1 (NFKB inhibitor like 1)
- NLRP3 (NLR family pyrin domain containing 3)
- NOD2 (nucleotide binding oligomerization domain containing 2)
- PADI4 (peptidyl arginine deiminase 4)
- PGM3 (phosphoglucomutase 3)
- PRKCD (protein kinase C delta)
- PRTN3 (proteinase 3)
- PTPN22 (protein tyrosine phosphatase non-receptor type 22)
- RASGRP1 (RAS guanyl releasing protein 1)
- SAMHD1 (SAM and HD domain containing deoxynucleoside triphosphate triphosphohydrolase 1)
- SCN10A (sodium voltage-gated channel alpha subunit 10)
- SCN11A (sodium voltage-gated channel alpha subunit 11)
- SCN9A (sodium voltage-gated channel alpha subunit 9)
- SERPINA1 (serpin family A member 1)
- SLC22A4 (solute carrier family 22 member 4)
- STAT4 (signal transducer and activator of transcription 4)
- TLR4 (toll like receptor 4)
- TNFRSF13B (TNF receptor superfamily member 13B)
- TNFRSF13C (TNF receptor superfamily member 13C)
- TNFRSF1A (TNF receptor superfamily member 1A)
- TNFSF12 (TNF superfamily member 12)
- TREX1 (three prime repair exonuclease 1)
- UBAC2 (UBA domain containing 2)
- VPS13A (vacuolar protein sorting 13 homolog A)
- WAS (WASP actin nucleation promoting factor)
- WIPF1 (WAS/WASL interacting protein family member 1)
